Organism: Homo sapiens
Source: ChEA3 tissue library, lymphatic
Content: genes co-expressed with the factor in samples of this tissue

Co-expressed genes (300):
AOX1, TWIST1, FN1, TRNP1, VGF, PCDHGA12, WNT5A, FOXL1, ALX1, PCDHGC5, COL25A1, IRX5, CDKN2A, SLC20A1, ITGA5, DLX1, PHLDA2, PLOD2, ZNF560, NPTX2, SHC1, SLC45A2, BTG4, TIMP1, ECM1,
IGFN1, BMP1, COL5A2, AC004870.5, ELOVL3, RGMB, RTN4RL1, CPA4, NIBAN2, CTSB, CLEC11A, LOXL2, RP11-359E7.3, MT2A, CHPF, CDKN2B, SRPX2, PKD1, UCN2, LGALS3BP, TENT5D, FOXE3, GPR39, GPC1, TUBB3,
FKBP10, GCK, TUSC3, NEFH, COL1A2, HOXC8, PFN2, IL36R, YAP1P1, GPR62, KIAA1755, GBX1, SNAP25, CTD-3162L10.5, GLB1L, GALNT5, KRT8P47, FKBP14, MEIS3P1, IFI6, TEX15, FBN2, TFAP2A, TAF7L, CHSY3,
TMEM59L, FZD2, ITGA3, CGB8, EVA1B, EXTL2, NBPF4, NXF3, TMEM179, F3, AC009133.22, SEMA3C, FOXD1, CTB-60B18.10, LAMA1, MINPP1, DCBLD2, ARL9, AC234582.2, ARSI, SLC6A15, COLGALT1, CH17-472G23.1, CTB-60B18.22, EVC,
SERPINE1, FBLL1, SYDE1, CBARP, FOXL2, ARMCX2, NRCAM, MEIS3P2, ANKRD36P1, MRC2, NR2F1, AC009237.17, AC009238.7, DLX2, POPDC3, RIN1, SERPINH1, RP5-1121H13.1, LTBP1, NETO2, FERD3L, ALDH1L2, ITGB5, QPCT, TNFRSF10B,
GPRIN1, GGTLC4P, PCOLCE, PLIN3, HRH1, RP11-566K11.2, SPX, IFIT1, SMIM45, CYTL1, NRSN2, GPX8, ANKH, CLMP, RP11-501C14.7, CYP1B1, TNFRSF12A, WLS, RHOBTB3, CGB3, CAPN2, HMGA2, LAMB1, IKBIP, PTGES,
MATN3, IGFBP2, MTND6P3, SPATS2L, FGF5, RP11-495P10.9, UBTD1, KRTAP2-3, TLR3, NLGN2, HOXC5, MTCL3, MESP2, CNP, CGB7, RP11-270L13.1, RP11-80H5.5, OMP, CERCAM, NR2F6, ARF4, AC009299.5, CDC42BPB, MAGED1, CCN2,
MARVELD1, NLRP10, BIN1, LINC02693, SPON2, RTN4, TBL2, RP11-529A4.4, STRA6, TEAD1, FAM162B, PCDHGA3, ZSWIM2, A4GNT, PPP1R12BP1, CKAP4, NOMO1, ZFR2, TLCD1, GAPDHP66, PYGL, RP3-403A15.5, SPRY4, PLD3, ASPH,
SPESP1, GAPDHP67, BSG, IFNE, THY1, GBA1, ZNF703, COL1A1, BRME1, RP11-67P15.1, SLC10A4, PLEKHA4, KLF17, LY6E, DAGLA, WNT5B, SLC16A8, LAMC1, OAS1, RFX8, RP11-22C8.1, CLIC4, RP11-478C6.5, RP1-186E20.1, RIGI,
ANXA2P1, ZNRF2P1, COL7A1, C6orf120, P4HB, RP11-1085N6.1, NACC1, SIGMAR1, GJA3, RAB38, ISG15, FZD1, FAM53A, RP11-989E6.13, CALU, VEPH1, BCL2L2-PABPN1, TIMP2, POFUT1, COA7, GSTT2B, CTB-60B18.6, EN2, STX1A, GBX2,
DIRAS3, POGLUT3, DFFA, GPR156, UCHL1, IGFBP4, CD63, TAF13, ZNF454, C14orf39, RP1-290F12.3, GRIN2D, CGB1, FUCA2, ASAP2, GPSM1, CUL7, DNALI1, PLOD1, IER5L, MTHFD1, LIMA1, C1orf122, NHLRC1, SLC9A1,
P3H3, ARPC1A, FGFR1, KIRREL1, CAVIN3, MOXD1, BTC, MX1, POPDC1, HSPA8P6, MMP14, C1orf53, GPR37, LRRC59, GLIS1, RGS17, B3GALT6, LHB, RHBDF1, CMPK2, SCARB2, TPBG, SPRED3, BACE1, AC005307.3

Transcription factor: SATB2 (SATB homeobox 2)
